# Acanthamoeba Keratitis

Organism: Rattus norvegicus
Source: Rat Genome Database disease ontology annotations
Evidence codes: IEP expression pattern

Infection of the cornea by an ameboid protozoan which may cause corneal ulceration leading to blindness.

Genes annotated directly (1):
- Tlr4 (toll-like receptor 4): IEP PMID:21155840

Identifier: DOID:9001552
Synonyms: Acanthamoeba Keratitides
Parent terms: is a keratitis; is a Parasitic Eye Infections; is a amebiasis
